# Acquired hemophilia

Organism: Homo sapiens
Source: Enrichr library Rare Diseases AutoRIF Gene Lists
Set type: genes associated with a disease
Resource: https://amp.pharm.mssm.edu/geneshot/

Genes (151):
ZAP70, MARCO, LTF, NUCLEOLIN, THBS1, OLAH, DAO, REN, DHFR, CYP19A1, CCR5, CDA, AHR, CX3CR1, CD5, TAT, AIP, POLL, CRP, PROS1, AIDA, HLA-DRB1, DCD, SRI, BAD,
CCL5, PML, ASL, HLA-DQB1, ADAMTS13, ADA, HPS5, CXCR4, GGCX, TG, POLE, GALM, LARS1, HLA-A, MALL, BOLL, CD40, MIP, APC, CD4, MCFD2, HLA-DRB3, LEPR, IVD, CFP,
CHAT, GLA, AGA, SAG, F2, HP, C5, C2, VWF, SCT, EYS, KY, VKORC1, CD28, ASPN, RHO, F3, TLE5, CCL4, MAG, IL2, PGD, MSN, EXOSC10, NSF,
PF4, STH, F13B, CD52, C3, SRM, TPMT, HPS6, GAN, CAST, SKI, DUSP2, GAL, TPO, ICAM1, CD2, SPR, TBP, CD34, TTPA, CBL, TES, MBP, TF, CTLA4,
F8, CPE, OSCAR, ARC, PPCS, AVP, LGALS3BP, MPL, ABO, EPO, PTS, AVIL, KIT, SHB, CCR2, POMC, F5, LTA, IL10, ARAF, CHIA, TNF, MYC, PRKN, LPA,
LMAN1, CD46, ELL, JAK2, PAH, CCL3, HPS1, CXCL12, MAL, LORICRIN, SHBG, CAPS, VIP, CD63, TFPI, NMS, CD38, GPT, GLS, HLA-DRB4, HLA-B, CIC, BCR, SERPINC1, PIGA,
PIP
